# BCL-2 complex

Organism: Macaca mulatta
Source: Gene Ontology annotations
Aspect: cellular component
Evidence codes: IEA electronic annotation

A homodimeric protein complex consisting of BCL-2, a member of the Bcl-2 family of anti- and proapoptotic regulators.

Genes annotated directly (1):
- BCL2 (BCL2 apoptosis regulator): part of, IEA

Identifier: GO:0097148
Parent terms: is a Bcl-2 family protein complex
